rRNA 2'-O-methylation
Aspergillus nidulans FGSC A4, Gene Ontology annotations

The addition of a methyl group to the 2'-oxygen atom of a nucleotide residue in an rRNA molecule during ribosome biogenesis.

Identifier: GO:0000451
Parent terms: is a rRNA methylation
Child terms with annotated genes: snoRNA guided rRNA 2'-O-methylation (4)
Aspect: biological process
Evidence codes: IEA electronic annotation

Genes annotated directly (1):
- spb1 (rRNA methyltransferase spb1): involved in, IEA

Further genes annotated to more specific terms (4):
sik1 nop58 ANIA_00745 ANIA_01319
